Pathway: G2 M DNA replication checkpoint
Species: Rattus norvegicus
Database: Reactome, Enrichment Map gene sets
Identifier: 10184665
Note: members projected from human orthologs

Genes (8):
- Ccna1 (cyclin A1)
- Ccna2 (cyclin A2)
- Ccnb1 (cyclin B1)
- Ccnb2 (cyclin B2)
- Ccnb2-ps2 (cyclin B2, pseudogene 2)
- Cdk1 (cyclin-dependent kinase 1)
- Pkmyt1 (protein kinase, membrane associated tyrosine/threonine 1)
- Wee1 (WEE1 G2 checkpoint kinase)
